Organism: Drosophila melanogaster
Source: FlyBase gene groups

Gpi-anchor transamidases (C13P) (1):
PIG-K

Pyroglutamytl-peptidases (C15P) (1):
- CG32147 (uncharacterized protein)

C69 cysteine exopeptidases (C69P) (1):
- CG10098 (uncharacterized protein)

C1 cysteine peptidases (C1P) (9):
- CtsK2 (Cathepsin K2)
- CtsL1 (Cathepsin L1)
- CtsK1 (Cathepsin K1)
- CtsF (Cathepsin F)
- CtsL2 (Cathepsin L2)
- CtsB (Cathepsin B)
- CtsL3 (Cathepsin L3)
- CtsL4 (Cathepsin L4)
- CG1440 (uncharacterized protein)

Calpains (CALP) (3):
sol, CalpA, CalpB

Actin maturation proteases (ACTMAP) (1):
- CG33108 (uncharacterized protein)

Gamma-glutamyl hydrolases (GGH) (2):
l(3)72Dp, l(3)72Dr

Ubiquitin-like protein cysteine proteases (CULP) (45):
- Atg4a (Autophagy-related 4a)
- Atg4b (Autophagy-related 4b)
- caly (calypso)
- CG12231 (uncharacterized protein)
- CG14142 (uncharacterized protein)
- CG32110 (uncharacterized protein)
- CG42529 (uncharacterized protein)
- CG4968 (uncharacterized protein)
- CG7222 (uncharacterized protein)
- CG7332 (uncharacterized protein)
- CG7857 (uncharacterized protein)
- CYLD (Cylindromatosis)
- Den1 (Deneddylase 1)
- Duba (Deubiquitinating enzyme A)
- DUBAI (Deubiquitinating apoptotic inhibitor)
- faf (fat facets)
- Josd (Josephin domain containing)
- not (non-stop)
- pira (pirate)
- puf (puffyeye)
- scny (scrawny)
- trbd (trabid)
- Uch (Ubiquitin carboxy-terminal hydrolase)
- Uch-L5 (Ubiquitin carboxy-terminal hydrolase L5)
- Uch-L5R (Uch-L5-related)
- Ufsp1 (UFM1 specific peptidase 1)
- Ufsp2 (UFM1 specific peptidase 2)
- Ulp1 (Ulp1)
- Usp1 (Ubiquitin specific protease 1)
- Usp10 (Ubiquitin specific protease 10)
- Usp12-46 (Ubiquitin-specific protease 12/46)
- Usp14 (Ubiquitin specific protease 14)
- Usp15-31 (Ubiquitin specific protease 15/31)
- Usp16-45 (Ubiquitin specific protease 16/45)
- Usp2 (Ubiquitin specific protease 2)
- Usp20-33 (Ubiquitin specific protease 20/33)
- Usp30 (Ubiquitin specific protease 30)
- Usp32 (Ubiquitin specific protease 32)
- Usp47 (Ubiquitin specific protease 47)
- Usp5 (Ubiquitin specific protease 5)
- Usp7 (Ubiquitin-specific protease 7)
- Usp8 (Ubiquitin specific protease 8)
- velo (veloren)
- Vtld (Viral tegument-like deubiquitinase)
- Yod1 (Yod1 deubiquitinase)

Caspases (CASP) (7):
- Strica (Ser/Thr-rich caspase)
- Dronc (Death regulator Nedd2-like caspase)
- Dcp-1 (Death caspase-1)
- Damm (Death associated molecule related to Mch2 caspase)
- Dredd (Death related ced-3/Nedd2-like caspase)
- Decay (Death executioner caspase related to Apopain/Yama)
- Drice (Death related ICE-like caspase)

Separases (SSE) (1):
Sse

Gene group: Cysteine peptidases (CPEPT)
Identifier: FBgg0001399
Parent terms: subgroup of Peptidases (PEPT)
Child terms with annotated genes: Gpi-anchor transamidases (C13P) (1); Pyroglutamytl-peptidases (C15P) (1); C69 cysteine exopeptidases (C69P) (1); C1 cysteine peptidases (C1P) (9); Calpains (CALP) (3); Actin maturation proteases (ACTMAP) (1); Gamma-glutamyl hydrolases (GGH) (2); Ubiquitin-like protein cysteine proteases (CULP) (45); Caspases (CASP) (7); Separases (SSE) (1)
